Relations of Homo sapiens DEF6 in curated interaction databases, through Pathway Commons

DEF6 interacts with ABRAXAS2 (IntAct/BioGRID) [PMID 26186194, 28514442, 33961781]; ADD2 (IntAct/BioGRID) [PMID 26186194, 28514442, 33961781]; ANKS1A (IntAct/BioGRID) [PMID 26186194, 28514442, 33961781]; APP (BioGRID) [PMID 21832049]; ARHGAP22 (IntAct/BioGRID) [PMID 32296183]; ARHGAP42 (IntAct/BioGRID) [PMID 26186194, 28514442, 33961781]; ATG16L1 (BioGRID) [PMID 30196744]; BABAM1 (IntAct/BioGRID) [PMID 26186194, 28514442, 33961781]; BABAM2 (IntAct/BioGRID) [PMID 26186194, 28514442, 33961781]; BEGAIN (IntAct/BioGRID) [PMID 16189514]; BRCC3 (IntAct/BioGRID) [PMID 26186194, 28514442, 33961781]; C1orf52 (IntAct/BioGRID) [PMID 26186194, 28514442, 33961781]; CCDC88B (IntAct/BioGRID) [PMID 32296183]; CDC42 (BIND/BioGRID) [PMID 15023524]; CDC42EP1 (IntAct/BioGRID) [PMID 25416956]; CDCA5 (BioGRID) [PMID 31010829]; CHAMP1 (IntAct/BioGRID) [PMID 26186194, 28514442, 33961781]; DCAF16 (IntAct/BioGRID) [PMID 26186194, 28514442, 33961781]; DCXR (IntAct/BioGRID) [PMID 26186194, 28514442, 33961781]; DDX39A (BioGRID) [PMID 32393512]; DKC1 (BIND) [PMID 15023524]; EIF4ENIF1 (IntAct/BioGRID) [PMID 25416956]; GOLGA6A (IntAct/BioGRID) [PMID 32296183]; GOLGA6L9 (IntAct/BioGRID) [PMID 32296183]; GRID1 (IntAct/BioGRID) [PMID 26186194, 28514442, 33961781].
DEF6 interacts with HOMEZ (IntAct/BioGRID) [PMID 25416956, 26186194, 28514442, 32296183, 33961781]; INCA1 (IntAct/BioGRID) [PMID 32296183]; INTS2 (IntAct/BioGRID) [PMID 32296183]; KBTBD6 (BioGRID) [PMID 26186194]; KIAA1328 (IntAct/BioGRID) [PMID 32296183]; KLHL24 (BioGRID) [PMID 33961781]; KRT31 (IntAct/BioGRID) [PMID 32296183]; L3MBTL3 (IntAct/BioGRID) [PMID 32296183]; MAX (BIND) [PMID 12808131]; MRPL19 (BIND) [PMID 15023524]; MYC (BIND) [PMID 12808131]; MYCBP2 (BioGRID) [PMID 26186194]; NFKB2 (IntAct/BioGRID) [PMID 26186194, 28514442, 33961781]; NHLRC2 (BioGRID) [PMID 30397336]; PBXIP1 (IntAct/BioGRID) [PMID 25416956]; PLSCR1 (IntAct/BioGRID) [PMID 25416956]; PRKCQ (IntAct/BioGRID) [PMID 26186194, 28514442, 33961781]; PSMA1 (IntAct/BioGRID) [PMID 32296183]; PTK2 (BioGRID) [PMID 25416956, 32296183]; RAC1 (BIND/BioGRID) [PMID 15023524]; RAC2 (BIND/BioGRID) [PMID 15023524]; RAPGEF4 (IntAct/BioGRID) [PMID 32296183]; RASAL3 (IntAct/BioGRID) [PMID 32296183]; RBM45 (IntAct/BioGRID) [PMID 26186194, 28514442, 33961781]; RCC2 (IntAct/BioGRID) [PMID 28514442].
DEF6 interacts with REL (IntAct/BioGRID) [PMID 32296183]; RHOA (BIND/BioGRID) [PMID 15023524]; SAP18 (IntAct/BioGRID) [PMID 32296183]; SLU7 (IntAct/BioGRID) [PMID 32296183]; SMARCA1 (IntAct/BioGRID) [PMID 26186194, 28514442, 33961781]; TCF4 (IntAct/BioGRID) [PMID 25416956, 31515488]; TEPSIN (IntAct/BioGRID) [PMID 32296183]; TNRC6C (IntAct/BioGRID) [PMID 28514442, 33961781]; TOP3B (BioGRID) [PMID 35748872]; WAPL (BioGRID) [PMID 31010829]; ZNF688 (IntAct/BioGRID) [PMID 32296183]; ZNF785 (BioGRID) [PMID 32296183]; ZRANB1 (BioGRID) [PMID 35944360].